Gene set: r5 part of posteroventral cochlear nucleus
Species: Mus musculus
Database: Enrichr library Allen Brain Atlas
Set type: genes expressed above or below the brain average in a brain structure
Resource: http://www.brain-map.org/

Up-regulated or higher (301):
Foxd1, Mapk1ip1l, Nrm, Hsf2, Gprc5c, Ldaf1, Chst14, Nol10, Fmo4, Frmpd1, Lrp5, Nrtn, Tlx1, Mthfd1l, Grin3b, Arsi, Birc3, Tec, Dnai7, Acot12, Pitx3, Slc6a12, Mrpl1, Fam180a, Pag1,
Arhgef19, Dnmt3l, Il1r1, Gosr1, Fcgrt, Lmx1b, Higd1c, Alkbh3, Or4d5, Mmut, Lyz1, C12ORF71, Tek, Prkd3, Fmo5, Mageb1, Osbpl1a, Scnn1b, C1rl, Igfbp3, Ankrd29, Cep70, Dek, Ccno, C8ORF82,
Atad2b, Rhcg, ZNF595, Adgrg7, Sumo3, Gpr119, Gnat3, Usp25, Il6, Wdhd1, Arpc1b, Saxo1, Agmo, Sod3, Msx1, Stil, Rpl27, Ndst2, Agbl3, Pou2f3, Kng1, Ccl1, Adgrf2, LOC81691, Fkbp14,
Cldn2, Dtna, Dnajc5g, Parp16, Rtel1, Pik3cg, Cd22, Frem1, Il21, Sun5, Il13ra2, Or4d6, Lypd3, Sostdc1, Pigv, Ndp, Snx24, Abcg8, Ifitm3, Ace, Thbd, Hpgd, Spag6, TMEM110-MUSTN1, Fst,
Pomc, OR11L1, Miga1, Etnk2, Sned1, Iqub, Tor3a, Ddx3y, Ccdc54, Plac8, Krt84, Nyx, Or51s1, Tbxa2r, Cyp39a1, Serpinh1, Unc13c, Lyplal1, Asb2, Cd74, Myo1h, Ccr9, Steap1, Klhl21, Taar5,
C9ORF9, Abhd5, Yars2, Pdk4, Steap4, Fkbp7, Taf1d, Rhbdf2, Taf5, Sgk2, Agpat2, Marchf3, Pkd2, Morc4, Alpk1, Sox17, Prdm9, Tbc1d9, C3ar1, Serpinb13, Mrc2, Rbl1, Tmcc3, Dnajb9, Npff,
C11ORF88, C8b, Cd48, Ncr1, Mr1, Rinl, Tax1bp3, Fam110c, Wdr55, Gca, Prss33, Hoxd8, Tktl1, Adam29, Serpini2, Nxnl2, Leo1, Ermap, Ccr6, Elf2, Etfrf1, Or6k2, C11ORF84, Zfp580, Rptn,
C2ORF73, Svep1, ZNF658, Or9q1, Tpmt, Rnf138, Zfp488, Slc26a2, Synrg, Mrpl18, Slco1c1, Prlr, Abcb7, Fzd4, CYP4F22, Styk1, Adam21, ZNF267, Gpr150, Ube3b, Tcp11x2, Fbxl21, Xkr8, Nubpl, Adcy10,
Hoga1, Gnpnat1, Stx18, Sult1c2, Dnase1l3, Adgrg4, ZNF383, Adgrg6, Mob1b, Mitd1, Nhej1, Fap, Clnk, Creb5, Msr1, Lad1, Exd1, SLCO1A2, Inhbe, Ms4a3, Aga, Cfap57, Cpb1, Gdf5, Igf2,
Col9a3, Pcolce, Nek2, Slc44a3, Dtymk, Eng, Lif, Tssk3, Irf1, Adgrf3, Scarf1, Tgs1, Clhc1, Nbr1, Cnga4, Cnot2, Id1, Stk3, DAZ2, Grtp1, C6ORF165, Tgm5, Tgfb1, Hax1, Myh7,
Hyal3, Strc, Folr1, Nexn, Nkg7, Pigf, Scamp4, Cideb, Or1n2, Slc24a5, Phox2b, Ush1c, Casq1, Fbn2, Plin2, Bst1, Wdr86, Entpd2, Ldlrap1, Lamb2, Arhgef2, Hpdl, Ube2t, Prpf4, Acaa2,
Nat2, Itih2, Siglec1, Fgfr3, P2rx7, Cdh17, Pipox, Pin1, Nme3, Fbn1, TP53BP2, Fzd2, Nemp1, Mettl4, Kank2, Taf4b, Plscr4, Dcaf4, Sspo, Clec4n, Knl1, Ephx1, Atp1b4, Ttc12, Tnfsf13,
Slc27a2

Down-regulated or lower (300):
Aatf, Acsf3, Acsl5, Actr8, Adcy2, Adcyap1r1, Aff4, Agl, Aip, Akap11, Aldh1a3, Anapc5, Ap3b2, Hap1, Arhgef10l, Arl16, Arl2bp, Arl4c, Arnt2, Dok1, Arvcf, Astn1, Atat1, Ate1, Atp13a2,
Atp1b1, Atp8a1, Atp9a, Azi2, Bbs4, Bbs5, Bclaf1, Begain, Bex1, Birc6, Bloc1s2, Bmf, Bod1, Brd1, Btrc, C12ORF45, C19ORF66, C5ORF42, C6ORF222, Cacna1e, Cacna2d3, Camk2b, Camsap3, Cd2ap, Cdadc1,
Cdh13, Cdk17, Celf4, Chd5, Chn1, Chst1, Cirsr, Clstn3, Cnnm1, Cnpy3, Cntn6, Cntnap4, Cpne6, Creg2, Crygd, Csmd3, Cspg5, Dalrd3, Dbndd2, Dctn3, Dguok, Dhx36, Dhx9, Dnajc11, Donson,
Dpp6, Dpp9, Drap1, Dus3l, Dusp10, Dync1h1, Eef1a1, Eid1, Eif3e, Eif4a1, Eif4g3, Elp3, Epha6, Eprs1, Ern2, Esd, Exosc5, Fam50a, Fbxo10, Fbxo25, Fga, Flna, Flot2, Fut7, Fxn,
Fyb1, Gabbr2, Gadd45a, Gap43, Garnl3, Gars1, Gnao1, Gpc1, Gpr107, Grb2, Grid1, Grik2, Grin3a, Gstp1, H2az1, Haus6, Hdgf, Hdgfl3, Hirip3, Hnrnpab, Imp3, Ik, Ip6k2, Jpt1, Kcnn3,
Kif24, L3mbtl1, Lasp1, Lmod3, Lnpep, LOC728392, Lrp11, Ltn1, Fez1, Maged1, Map4k4, Map6d1, Mapk11, Marchf6, Mboat7, Med12l, Megf8, Mettl9, Mfn2, Morf4l1, Mpst, Mrgpre, Mtmr4, Mtmr7, Mycbp2,
Myef2, Myo3a, Drg1, Ndrg4, Nfrkb, Nlgn1, Nlgn3, Nop58, Npdc1, Nub1, Nudcd1, Nudcd3, Nup160, Nxph1, Oaz1, Ogfod1, Olfm2, Omp, Oprl1, P4htm, Pabpn1, Pbrm1, Pcnp, Peg3, Phactr3,
Phb2, Phf12, Pik3c3, Pja2, Pla2g4e, Plcd3, Pld3, Plp2, Polb, Polr3b, Ppp1cb, Ppp1r1a, Ppp2r5d, Prkar1b, Prop1, Psd, Ptpn23, Ptprs, Pym1, Rab2a, Rab3gap1, Ralgds, Rap1gap, Rarg, Rasgef1a,
Rasgrf2, Rbm12, Reep2, Rgma, Rgs7, Rnf112, Rnf14, Rnf208, Snurf, Rph3a, Rpl17, Rpl19, Rps14, Rps16, Rps6ka4, Sar1b, Scn2a, Scn2b, Sdf4, Sema4f, Serbp1, Set, Sez6l, Sh3glb2, Sh3pxd2b,
Shc3, Shisa9, Sim2, Slc7a4, Smap2, Smarca1, Smg1, Smu1, Snapin, Snrpa1, Snrpn, Spag9, Spock2, Spock3, Sppl3, Spred3, Add1, Srsf3, St8sia3, Stard4, Stox1, Stra8, Stt3b, Sv2a, Sympk,
Syn2, Syngr1, Synj2bp, Taf4, Tafa5, Tcea2, Tcf20, Thoc5, Timcc, Tmed10, Tmem201, Tmem67, Tmod3, Tnpo2, Trim63, Tro, Trp53bp1, Trub2, Tspan7, Ttc1, Ttc7, Ttyh3, Tub, Tubb3, Txndc12,
Tyw3, Ube2d3, Uchl3, Umps, Unc13a, Urm1, Usp14, Usp29, Usp49, Usp9x, Vapa, Vstm2b, Wac, Wasf1, Wdr37, Wrnip1, Xpnpep1, Ylpm1, Zcchc12, Zcchc18, Zdhhc17, Zeb1, Zfr2, Zfyve16, ZNF780A
